# autoimmune disease of skin and connective tissue

Organism: Homo sapiens
Source: DISEASES (Jensen lab), knowledge channel; confidence from 1 to 5

An autoimmune disease that is the abnormal functioning of the immune system that causes your immune system to produce antibodies or T cells against cells and/or tissues in the skin and connective tissue.

Genes annotated directly: confidence 5, MedlinePlus (52):
- AIRE (autoimmune regulator)
- ATP2C1 (ATPase secretory pathway Ca2+ transporting 1)
- BTNL2 (butyrophilin like 2)
- CARD14 (caspase recruitment domain family member 14)
- CCL2 (C-C motif chemokine ligand 2)
- CLEC16A (C-type lectin domain containing 16A)
- CTLA4 (cytotoxic T-lymphocyte associated protein 4)
- CYP27B1 (cytochrome P450 family 27 subfamily B member 1)
- ERBB3 (erb-b2 receptor tyrosine kinase 3)
- FLG (filaggrin)
- HLA-A (major histocompatibility complex, class I, A)
- HLA-B (major histocompatibility complex, class I, B)
- HLA-C (major histocompatibility complex, class I, C)
- HLA-DMB (major histocompatibility complex, class II, DM beta)
- HLA-DQA1 (major histocompatibility complex, class II, DQ alpha 1)
- HLA-DQA2 (major histocompatibility complex, class II, DQ alpha 2)
- HLA-DQB1 (major histocompatibility complex, class II, DQ beta 1)
- HLA-DQB2 (major histocompatibility complex, class II, DQ beta 2)
- HLA-DRA (major histocompatibility complex, class II, DR alpha)
- HLA-DRB1 (major histocompatibility complex, class II, DR beta 1)
- HLA-DRB5 (major histocompatibility complex, class II, DR beta 5)
- HSPA1B (heat shock protein family A (Hsp70) member 1B)
- ICOS (inducible T cell costimulator)
- IFNG (interferon gamma)
- IKZF4 (IKAROS family zinc finger 4)
- IL12B (interleukin 12B)
- IL13 (interleukin 13)
- IL16 (interleukin 16)
- IL1B (interleukin 1 beta)
- IL1RN (interleukin 1 receptor antagonist)
- IL2 (interleukin 2)
- IL23R (interleukin 23 receptor)
- IL2RA (interleukin 2 receptor subunit alpha)
- IL4 (interleukin 4)
- KLRK1 (killer cell lectin like receptor K1)
- LTA (lymphotoxin alpha)
- MICA (MHC class I polypeptide-related sequence A)
- MIF (macrophage migration inhibitory factor)
- MTHFR (methylenetetrahydrofolate reductase)
- NLRP1 (NLR family pyrin domain containing 1)
- NOS3 (nitric oxide synthase 3)
- NOTCH4 (notch receptor 4)
- PRDX5 (peroxiredoxin 5)
- PTPN22 (protein tyrosine phosphatase non-receptor type 22)
- RAET1L (retinoic acid early transcript 1L)
- STX17 (syntaxin 17)
- TLR1 (toll like receptor 1)
- TNF (tumor necrosis factor)
- TRAF1 (TNF receptor associated factor 1)
- TRAF3IP2 (TRAF3 interacting protein 2)
- TSBP1 (testis expressed basic protein 1)
- ULBP3 (UL16 binding protein 3)

Identifier: DOID:0060039
Parent terms: is a autoimmune disease of musculoskeletal system; is a skin disease; is a connective tissue disease
Child terms with annotated genes: vitiligo (2); psoriasis (8); psoriatic arthritis (8); pemphigus (1); alopecia areata (45)
